negative regulation of neuronal action potential
Homo sapiens, Gene Ontology annotations

Any process that stops, prevents or reduces the frequency, rate or extent of neuronal action potential.

Identifier: GO:1904456
Synonyms: down regulation of neuronal action potential; down-regulation of neuronal action potential; downregulation of neuronal action potential
Parent terms: is a negative regulation of action potential; is a negative regulation of transmission of nerve impulse; is a regulation of neuronal action potential
Regulates: negatively regulates neuronal action potential
Aspect: biological process
Evidence codes: IEA electronic annotation

Genes annotated directly (1):
- NPY2R (neuropeptide Y receptor Y2): involved in, IEA
